GO term: vitamin K catabolic process
Species: Rattus norvegicus
Database: Gene Ontology annotations
Description: The chemical reactions and pathways resulting in the breakdown of any of the forms of vitamin K, quinone-derived vitamins which are involved in the synthesis of blood-clotting factors in mammals.
Identifier: GO:0042377
Synonyms: naphthoquinone catabolic process; naphthoquinone catabolism; vitamin K breakdown; vitamin K catabolism; vitamin K degradation
Parent terms: is a ketone catabolic process; is a fat-soluble vitamin catabolic process; is a vitamin K metabolic process
Child terms with annotated genes: phylloquinone catabolic process (6)
Aspect: biological process
Evidence codes: ISO sequence orthology

Genes annotated directly (1):
- Cyp4f40 (cytochrome P450, family 4, subfamily f, polypeptide 40): involved in, ISO

Further genes annotated to more specific terms (5):
Cbr1 Cbr1l1 Cbr1l2 Cbr1l3 Cbr3
